# Malate Metabolic Process (GO:0006108)

Organism: Homo sapiens
Source: Enrichr library GO Biological Process 2026
Set type: genes annotated to a Gene Ontology biological process
Resource: http://www.geneontology.org/

Genes (9):
- SUCLG1 (succinate-CoA ligase GDP/ADP-forming subunit alpha)
- ME1 (malic enzyme 1)
- D2HGDH (D-2-hydroxyglutarate dehydrogenase)
- SUCLA2 (succinate-CoA ligase ADP-forming subunit beta)
- MDH1 (malate dehydrogenase 1)
- FH (fumarate hydratase)
- MDH1B (malate dehydrogenase 1B)
- ME3 (malic enzyme 3)
- MDH2 (malate dehydrogenase 2)
